Gene list: c5b9
Species: Homo sapiens
Database: Harmonizome dataset GeneRIF Biological Term Annotations
Set type: biological term
Association: gene-biological term associations from literature-supported statements describing functions of genes
Measurement: association by literature curation

Genes (19):
- C9 (complement C9)
- MAPK9 (mitogen-activated protein kinase 9)
- FOXO1 (forkhead box O1)
- MAPK8 (mitogen-activated protein kinase 8)
- AKT1 (AKT serine/threonine kinase 1)
- CLU (clusterin)
- TET2 (tet methylcytosine dioxygenase 2)
- DNM2 (dynamin 2)
- C3 (complement C3)
- TGFB1 (transforming growth factor beta 1)
- RGCC (regulator of cell cycle)
- C8B (complement C8 beta chain)
- CAV1 (caveolin 1)
- C5 (complement C5)
- ITGA3 (integrin subunit alpha 3)
- GJA1 (gap junction protein alpha 1)
- CD274 (CD274 molecule)
- C6 (complement C6)
- C7 (complement C7)
